arrhythmogenic right ventricular dysplasia 11
Homo sapiens, Alliance of Genome Resources disease annotations

An arrhythmogenic right ventricular dysplasia that has material basis in heterozygous mutation in the desmocollin-2 gene (DSC2) on chromosome 18q.

Identifier: DOID:0110082
Synonyms: ARRHYTHMOGENIC RIGHT VENTRICULAR CARDIOMYOPATHY, TYPE 11; ARVC11; ARVD11; familial arrhythmogenic right ventricular dysplasia 11; familial arrhythmogenic right ventricular dysplasia 11, and mild palmoplantar keratoderma with or without woolly hair; familial arrhythmogenic right ventricular dysplasia 11, with mild palmoplantar keratoderma and woolly hair
Parent terms: is a arrhythmogenic right ventricular cardiomyopathy
Evidence codes: IAGP association of genotype and phenotype

Associated genes (1):
- DSC2 (desmocollin 2): implicated, IAGP
